GO term: tRNA-4-demethylwyosine synthase activity
Species: Xenopus laevis
Database: Gene Ontology annotations
Description: Catalysis of the reaction: pyruvate + S-adenosyl-L-methionine + N1-methylguanine37 in tRNAPhe = L-methionine + 5'-deoxyadenosine + carbon dioxide + H2O + 4-demethylwyosine37 in tRNAPhe.
Identifier: GO:0102521
Parent terms: is a oxo-acid-lyase activity; is a catalytic activity, acting on a tRNA
Aspect: molecular function
Evidence codes: IEA electronic annotation

Genes annotated directly (1):
- tyw1.S (tRNA-yW synthesizing protein 1 homolog S homeolog): enables, IEA
